Organism: Homo sapiens
Source: ChEA3 tissue library, prostate
Content: genes co-expressed with the factor in samples of this tissue

Co-expressed genes (300):
SART1, BRMS1, EIF3G, CDC37, IGF2BP2, DOHH, ACD, SPINDOC, NME2, MRPL43, SLX9, RGS19, DNAJC9, NDUFA11, FOXA2, CTNNBL1, PSMF1, FOSL1, CORO1C, EXOSC4, RIN1, NAGS, NTSR1, COTL1, TOP1MT,
CARD19, TRMT112, ATP5PF, BORCS8-MEF2B, EPHA2, DMKN, PFN1, TGFB1, MAF1, ZWINT, CCT4, ERCC2, CENPB, MTCL1, BUB1, GTF2F1, ADRM1, PTDSS1, DDA1, NDUFS8, CDKN3, GPX8, ZNF628, CIT, SUMO3,
CDCA4, FJX1, PCSK1N, COMMD3-BMI1, RAB8A, ARMC7, PRPF31, FBN2, PIN1, PPAN, CA5BP1, TRMT6, MTERF3, CCDC85B, RPS6KA4, DNTTIP1, TMEM156, RBM22, RUVBL2, NUP85, NOB1, SAR1A, SEC24C, MB21D2, ACOT7,
DUS3L, PFDN1, DHX38, DDRGK1, P2RY2, EIF6, FTSJ3, C19orf33, PKM, CABLES2, DPF3, LOXL2, BNIP3P4, MYH15, ZNF579, LSM1, DHX37, RRP36, PRR11, UBTD1, CSTF2T, ICMT, CCDC124, H2BC7, C18ORF21,
H2BC3, POLA2, RPP21, UBASH3B, LMNB2, BABAM1, PSMD2, ZNF768, PRELID1, ABCG4, DCAF15, ZNF668, CHRAC1, PUF60, DSTNP1, C11orf24, ASF1B, MSANTD3, IQCJ, RRS1, NXT1, NOSIP, CFAP20, KHSRP, INTS13,
C11orf68, PPM1G, H2BC14, MUC7, SRGN, PSMD4P1, AIP, COMTD1, SNRPD1, GORASP2, EHD1, H2BC12, NSFL1C, ADGRE5, PPP1R14B, INCENP, ROMO1, RPL36AL, SHARPIN, EIF3CL, VDAC2, MIS18A, PAX6, SNAPC1, PHB1,
DCAF13, IKBKG, FLII, PXN, BUB3, WDR4, AIFM2, IER5L, RAD18, IDH3B, EHD4, COMMD5, LGALS1, CDC42EP1, TRBV12-4, DTD1, RBM42, TRBV10-3, GBX2, UHRF1, STRA13, POLR1C, CHCHD1, PLIN3, NT5C,
SCAMP3, SHISA3, NEDD8, PDAP1, PPP6R1, TRBVA, SH3GL1, ETV5, FUT8, NUP62, KXD1, HMGA1, ZNF787, HGH1, EFTUD2, HROB, H2BC18, ECD, CFL1, GIPC1, OXTR, LRFN4, TMEM200C, UXS1, PHF19,
NOG, YJU2, AC027612.6, TIMM44, TFPT, GTF2H4, MRPS34, ASAP1, GPR39, CTB-50L17.10, TNNT1, HTRA2, ALG3, CSTF2, H2AC12, NRSN2, TMUB1, ARPC1B, SLC10A3, TPD52L2, GRPR, SYT16, LAPTM4B, DNMT1, ITGA3,
RPL8, PYGL, PHACTR3, KDM4D, VIM, CDC34, DNAAF3, RRP1B, DDX41, TOMM34, HGS, TNFRSF12A, AJUBA, ANLN, CDCP1, HSPBP1, EIF5, TCOF1, RIC8A, PAF1, EZH2, SLC38A12, MMP17, KATNB1, CLTA,
POLD1, NCAPH, CYRIB, TRBV10-1, TSR3, NEIL3, ITPKA, FANCA, KIAA1549L, MRPL11, NEFL, VPS18, DDX54, RHOF, ARL6IP4, RAE1, PPP1CA, CDC27P1, INSYN2B, BOLA2B, CKAP4, WDCP, NAE1, POP7, PWP1,
ULBP3, HNRNPUL1, TUBA1C, FOXL1, FADD, ZFPL1, CD68, ADK, DDX39A, PRNP, DUSP12, IPO4, DTYMK, SAP30BP, FAM201B, INHBB, CD320, RTRAF, TSPAN4, CDC27, EMC4, COL13A1, NDST2, EMP3, DDX56

Transcription factor: DRAP1 (DR1 associated protein 1)
